# PMC7426400-Data Sheet 1.docx-7-ARID3A ARID3A

Organism: Homo sapiens
Source: Enrichr library Rummagene transcription factors
Set type: gene sets mined from supplementary tables of open-access papers
Resource: https://rummagene.com/

Genes (11):
SREBF1, CEBPD, GATA2, NR2F2, RXRA, IRF3, MYBL2, TAL1, YY1, E2F6, EZH2

Study: PMC7426400
